Gene list: bone marrow stromal cell line
Species: Homo sapiens
Database: Harmonizome dataset TISSUES Text-mining Tissue Protein Expression Evidence Scores
Set type: tissue
Association: protein-tissue associations from automated text-mining of biomedical literature
Measurement: association by text-mining

Genes (106):
- SYS1 (SYS1 golgi trafficking protein)
- IL11 (interleukin 11)
- IL3 (interleukin 3)
- CSF2 (colony stimulating factor 2)
- SVEP1 (sushi, von Willebrand factor type A, EGF and pentraxin domain containing 1)
- ZHX1 (zinc fingers and homeoboxes 1)
- CD34 (CD34 molecule)
- KITLG (KIT ligand)
- FLT3 (fms related receptor tyrosine kinase 3)
- SLC17A5 (solute carrier family 17 member 5)
- BMP2 (bone morphogenetic protein 2)
- SERPINA5 (serpin family A member 5)
- CSF1R (colony stimulating factor 1 receptor)
- TNFSF11 (TNF superfamily member 11)
- ADIG (adipogenin)
- TNFRSF11B (TNF receptor superfamily member 11b)
- EGR1 (early growth response 1)
- PPIC (peptidylprolyl isomerase C)
- IL7 (interleukin 7)
- CALCR (calcitonin receptor)
- HOXB4 (homeobox B4)
- TNFRSF11A (TNF receptor superfamily member 11a)
- ITGA4 (integrin subunit alpha 4)
- IL6 (interleukin 6)
- TSPAN16 (tetraspanin 16)
- THPO (thrombopoietin)
- CYP1B1 (cytochrome P450 family 1 subfamily B member 1)
- BGLAP (bone gamma-carboxyglutamate protein)
- PPARG (peroxisome proliferator activated receptor gamma)
- CD38 (CD38 molecule)
- MDM4 (MDM4 regulator of p53)
- LPL (lipoprotein lipase)
- CXCL12 (C-X-C motif chemokine ligand 12)
- SRPRA (SRP receptor subunit alpha)
- IL1A (interleukin 1 alpha)
- RAG2 (recombination activating 2)
- DLL1 (delta like canonical Notch ligand 1)
- ALPG (alkaline phosphatase, germ cell)
- ALPL (alkaline phosphatase, biomineralization associated)
- ALPP (alkaline phosphatase, placental)
- CFD (complement factor D)
- MYH1 (myosin heavy chain 1)
- KLRC3 (killer cell lectin like receptor C3)
- MRPL58 (mitochondrial ribosomal protein L58)
- OSM (oncostatin M)
- SMAD3 (SMAD family member 3)
- PTH (parathyroid hormone)
- CCN3 (cellular communication network factor 3)
- THY1 (Thy-1 cell surface antigen)
- TAGLN (transgelin)
- PTPRC (protein tyrosine phosphatase receptor type C)
- ACP3 (acid phosphatase 3)
- CYS1 (cystin 1)
- TP73 (tumor protein p73)
- TICAM2 (TIR domain containing adaptor molecule 2)
- MYO18A (myosin XVIIIA)
- PAX5 (paired box 5)
- RBSN (rabenosyn, RAB effector)
- GRHL1 (grainyhead like transcription factor 1)
- BST2 (bone marrow stromal cell antigen 2)
- FANCD2 (FA complementation group D2)
- CNN1 (calponin 1)
- HOXB7 (homeobox B7)
- TGFB1 (transforming growth factor beta 1)
- BMP4 (bone morphogenetic protein 4)
- IGFBP4 (insulin like growth factor binding protein 4)
- KLF1 (KLF transcription factor 1)
- ACVRL1 (activin A receptor like type 1)
- EN2 (engrailed homeobox 2)
- RBMS1 (RNA binding motif single stranded interacting protein 1)
- KIR3DL1 (killer cell immunoglobulin like receptor, three Ig domains and long cytoplasmic tail 1)
- VCAM1 (vascular cell adhesion molecule 1)
- NOG (noggin)
- PRG4 (proteoglycan 4)
- WNT10B (Wnt family member 10B)
- IL1B (interleukin 1 beta)
- PGM1 (phosphoglucomutase 1)
- FN1 (fibronectin 1)
- NOTCH1 (notch receptor 1)
- RUNX2 (RUNX family transcription factor 2)
- ADCY6 (adenylate cyclase 6)
- CRX (cone-rod homeobox)
- PAX2 (paired box 2)
- TIMP1 (TIMP metallopeptidase inhibitor 1)
- PTH1R (parathyroid hormone 1 receptor)
- BMP7 (bone morphogenetic protein 7)
- PRKD1 (protein kinase D1)
- CES1 (carboxylesterase 1)
- VLDLR (very low density lipoprotein receptor)
- EBF1 (EBF transcription factor 1)
- TNF (tumor necrosis factor)
- ENPEP (glutamyl aminopeptidase)
- MPL (MPL proto-oncogene, thrombopoietin receptor)
- SMAD2 (SMAD family member 2)
- WNT3A (Wnt family member 3A)
- EPOR (erythropoietin receptor)
- PDGFRA (platelet derived growth factor receptor alpha)
- IL7R (interleukin 7 receptor)
- CCL3 (C-C motif chemokine ligand 3)
- CASP9 (caspase 9)
- CASP8 (caspase 8)
- FASLG (Fas ligand)
- RAC3 (Rac family small GTPase 3)
- RAC1 (Rac family small GTPase 1)
- NPPA (natriuretic peptide A)
- CASP3 (caspase 3)
